rno-miR-135a-3p
Rattus norvegicus, miRDB v6.0

Method: targets predicted by MirTarget, scored from 50 to 100; a score above 80 is most likely real

Predicted targets, score 80 to 90 (12):
- Med19 (mediator complex subunit 19)
- Akr1c14 (aldo-keto reductase family 1, member C14)
- Cyth3 (cytohesin 3)
- Snurf (SNRPN upstream open reading frame)
- Scnm1 (sodium channel modifier 1)
- Ppp2r1a (protein phosphatase 2 scaffold subunit A alpha)
- Dpysl2 (dihydropyrimidinase-like 2)
- Adh6 (alcohol dehydrogenase 6 (class V))
- Galnt13 (polypeptide N-acetylgalactosaminyltransferase 13)
- Mtnap1 (mitochondrial nucleoid associated protein 1)
- Ncoa4 (nuclear receptor coactivator 4)
- Tmem200a (transmembrane protein 200A)

Predicted targets, score 90 to 100 (5):
Srd5a1, Vps35, Synm, Slc39a12, Snrpn
